Mtif2
Mus musculus, miEAA, miRTarBase mature

microRNAs (8):
- mmu-miR-105
- mmu-miR-291a-3p
- mmu-miR-294-3p
- mmu-miR-295-3p
- mmu-miR-302a-3p
- mmu-miR-302b-3p
- mmu-miR-302d-3p
- mmu-miR-3084-3p
